# hematopoietic stem cell migration to bone marrow

Organism: Mus musculus
Source: Gene Ontology annotations
Aspect: biological process
Evidence codes: IEA electronic annotation; IMP mutant phenotype; ISO sequence orthology; ISS sequence or structural similarity

The orderly movement of a hematopoietic stem cell into the bone marrow, and its subsequent positioning within defined functional compartments in that microenvironment. A hematopoietic stem cell is a cell from which all cells of the lymphoid and myeloid lineages develop, including blood cells and cells of the immune system.

Genes annotated directly (5):
- Ext1 (exostosin glycosyltransferase 1): acts upstream of or within, IMP PMID:25202142
- Jam3 (junction adhesion molecule 3): involved in, IMP PMID:24357068; IEA; ISO
- Gas6 (growth arrest specific 6): involved in, ISS; IEA; ISO
- Jam2 (junction adhesion molecule 2): involved in, IMP PMID:24357068; IEA; ISO
- Enpp1 (ectonucleotide pyrophosphatase/phosphodiesterase 1): involved in, IMP PMID:31666661

Identifier: GO:0097241
Synonyms: hemopoietic stem cell migration to bone marrow
Parent terms: is a hematopoietic stem cell migration
